Organism: Schizosaccharomyces pombe
Source: Gene Ontology annotations
Aspect: biological process
Evidence codes: IBA biological aspect of ancestor

Genes annotated directly (1):
- pcd1: involved in, IBA

GO term: coenzyme A catabolic process
The chemical reactions and pathways resulting in the breakdown of coenzyme A, 3'-phosphoadenosine-(5')diphospho(4')pantatheine, an acyl carrier in many acylation and acyl-transfer reactions in which the intermediate is a thiol ester.
Identifier: GO:0015938
Synonyms: CoA catabolism; coenzyme A breakdown; coenzyme A catabolism; coenzyme A degradation
Parent terms: is a coenzyme A metabolic process; is a sulfur compound catabolic process; is a purine-containing compound catabolic process; is a nucleoside phosphate catabolic process
